GO term: neuropeptide processing
Species: Caenorhabditis elegans
Database: Gene Ontology annotations
Description: Any protein maturation process achieved by the cleavage of a peptide bond or bonds within a neuropeptide precursor. Processing leads to the attainment of the full functional capacity of the neuropeptide.
Identifier: GO:0061837
Parent terms: is a signaling receptor ligand precursor processing
Aspect: biological process
Evidence codes: IMP mutant phenotype

Genes annotated directly (3):
- egl-3 (Neuroendocrine convertase 2): involved in, IMP PMID:16945111
- egl-21 (Carboxypeptidase E): involved in, IMP PMID:17564681
- aex-5 (Endoprotease aex-5): involved in, IMP PMID:16945111
